Organism: Homo sapiens
Source: miEAA, miRPathDB GO Cellular component mature

microRNAs (1):
hsa-miR-4327

microRNA set: histone locus body
